Therapeutic Target Database, successful target

Drugs by highest clinical status
Approved: Segesterone acetate; ethinyl estradiol (modulator)
Phase 1/2: G1 (agonist)
Investigative: G15 (antagonist); G36 (antagonist)

Function: Receptor for estrogen. .
Class: GPCR rhodopsin
Synonyms: Membrane estrogen receptor; Lymphocyte-derived G-protein coupled receptor; LYGPR; IL8-related receptor DRY12; GPER1; GPER; GPCR-BR; G-protein coupled receptor 30; Flow-induced endothelial G-protein coupled receptor 1; FEG-1; Chemoattractant receptor-like 2
Gene: GPER1
Target: G-protein coupled estrogen receptor 1 (GPER1)
